# BRF1 (BRF1 general transcription factor IIIB subunit)

Organism: Homo sapiens
Source: GTRD 20.06
Method: at least one ChIP-seq meta-cluster of the factor in the promoter, -1000 to +100 bp from the transcription start site

Bound genes (74):
B4GAT1-DT, PSMB3, POLG-DT, NDUFS7, PPP6R3, LRP3, C2orf42, ENSG00000250222, SMARCC2, MCRIP2, LINC02453, PRMT5, ENSG00000204709, TIA1, PLEKHG2, ENSG00000224157, POLR3E, SACM1L, METTL26, RNASE11, MAP1LC3B, AC073896.4, VTRNA2-1, PPEF1, KNL1,
PAMR1, VTRNA1-2, SHF, CFAP418, FMC1-LUC7L2, WBP4, HJV, DPP9, ILF2, LINC01623, AC084082.1, ELF1, ANG, RNASE4, VTRNA1-3, LASP1, B4GAT1, ENSG00000259060, FBXO31, AGBL5, FMC1, LINC01962, ENSG00000230530, ENSG00000188459, POLG,
RAB11A, MIR4521, ENSG00000261348, ZNF839, ENSG00000248200, BCAR3, MYNN, PLXDC1, PRMT5-DT, H4C8, HMGN4, VTRNA1-1, AGBL5-AS1, Vault-3, NCOA7, HSPA6, AC051619.8, LTA4H, ENSG00000259171, ALOXE3, AC108134.2, TRIM41, AC008443.4, H3C9P
